monocytic leukemia cell
Homo sapiens, Harmonizome dataset TISSUES Text-mining Tissue Protein Expression Evidence Scores

A cell of leukemia characterized by the proliferation of monocytes and monoblasts in the blood. (BRENDA Tissue and Enzyme Source Ontology, BTO_0002420)

Set type: tissue
Association: protein-tissue associations from automated text-mining of biomedical literature
Measurement: association by text-mining

Genes (991):
TOR2A, JUN, DUX4L9, DUX4L4, MMD, GPR183, VDR, CH25H, CD300LF, POLDIP3, TNF, TLR4, ITCH, RARS1, SUPT20H, DUX4L8, F3, XIAP, TLR2, GANAB, ITGAM, CASP3, CCL3L1, IL1B, CSF2,
THBD, NFKBIA, CD180, HMGB3, TRO, ZHX2, MMP9, CASP8, PTGS2, E2F1, IL6, PRDM2, MAPK9, HMGB2, DIABLO, BIN1, TFCP2, NPTN, CHEK1, ABCA1, YIPF1, ICAM1, MYD88, SCARB1, PTPN13,
DPAGT1, IRAK1, PSMC6, IRF1, ALOX5, STAT1, HMOX1, SCARB2, TRAF6, TNFRSF1A, HSPB1, CD36, AGER, NOS2, PPARG, AKT1, LIF, CXCL8, CDKN1A, TGFB1, REL, FCGR3A, ABCG1, CSF1R, HMGB1,
LY96, CCL3, MAPK8, DECR1, MAPK3, HOMER1, IL10, CXCL10, SPP1, NFATC1, TXNIP, RELA, MAPK14, TLR9, BCL2L1, CDK1, FOS, TLR6, CTSK, JAK2, IL1A, STAT3, LDB3, CCL2, APOE,
SMPD2, HCK, TLR3, PITX1, CDKN1B, RB1, SPG7, CD86, EGR1, SYK, ACP3, IL2, ANXA5, PARP1, LPA, MEFV, VCAM1, MAPKAPK2, SLC11A1, CD82, TNFSF11, TLR1, ATM, OLR1, SRC,
NLRP3, CTCF, KCNJ2, CASP6, CCR2, TYK2, FCGR1A, NR1H3, CD83, CD40, TREX2, CARD17P, MRC1, CREB1, TLR7, APOA1, DCSTAMP, P2RX7, MIR146A, NFAT5, HSP90AA1, CCL4, IFNA1, MMP2, NFE2L2,
CD14, CD80, IRAK4, SELE, IL3, TIRAP, IKBKB, TREM1, CD4, CALCR, NCF2, BAX, HSPA4, HDAC9, CSF1, SOD2, TNFRSF11B, MSR1, NFKBIB, MAP2K1, CCR1, IRAK3, ALB, PLAU, AIM2,
LAMP1, BSG, IL4, IRF3, LDLR, CD68, NOD2, INPP5D, BCKDHA, CEBPB, PTGS1, PPARA, RAC3, RAC1, ATF6, CAT, CASP9, CCL22, TLR5, PLA2G1B, NLRC5, CCL5, CTSB, CCL7, C8B,
IDO1, CCL15, DDX41, OCSTAMP, CD19, COTL1, LYN, STAT6, CXCL9, CCL13, SPI1, GPAT3, HIF1A, CCR5, TXN, DDIT3, PLIN2, HAMP, MPO, IL12B, FTL, MITF, PLA2G10, ACP5, TNFRSF1B,
SAMHD1, ZBP1, HSPD1, PTPN11, JAK1, MTOR, MMD2, SP1, CD209, H3-7, MLLT3, PLA2G2A, DYNLRB1, IFIT2, SIGLEC15, H3-3A, H3-3B, OSCAR, PTAFR, SOCS3, IRF8, TCIRG1, NOC4L, TPSAB1, MIF,
HDAC2, BTK, RHAG, PLG, SIRT1, PTPRD, LTF, FTH1, AIFM1, PDE4B, CEBPD, LBP, TYROBP, DTWD2, IL32, TFRC, HSF1, HNRNPD, MMP3, TNFRSF11A, IFNGR1, PTPN12, PSMB5, CXCL14, SOAT1,
ELANE, NOD1, MAP3K7, PPIA, SLC39A2, RAB21, MMP1, JUND, C5AR1, EIF2AK3, EEA1, PTGER4, NLRP2, RIPK2, FASLG, PLEKHO1, CHORDC1, CLCN7, CREBBP, OSTM1, KEAP1, ETS2, TNFSF10, PLA2G7, ITGB2,
CASP4, NAA50, SOCS1, TIMP1, TSPO, TANC1, ITGAL, PLA2G15, RBM33, JUNB, MCEMP1, LRFN4, ARG1, MAP3K8, PYCARD, FPR2, PIAS1, TLR8, IL1RN, FN1, VPS53, ELAVL1, PTGES, STX1A, CTSS,
RIGI, LCE1C, LTC4S, VEGFA, LPL, CXCL1, HLA-B, VPS16, NOS3, LPCAT3, ARAP3, TP53I11, IRAK2, CCL17, CA2, ADAM17, NUCLEOLIN, IFT70B, STING1, HDAC3, CX3CL1, SLC40A1, FADD, HIGD2A, NCF1C,
ATR, GCH1, SPIRE1, SMPDL3A, ICAM3, UPF3B, NOX1, PTGDS, RAB20, MIX23, LGALS3, SH3BP2, FGR, NUP37, RPS6KA5, CXCL2, LYZ, HNRNPL, NCF1, BNIP3, FCGR2A, CCL4L2, PLIN3, PCID2, TF,
CCL4L1, RIPK1, CCL8, RETREG3, IFNB1, HNRNPA0, RBM12, PTPRO, CALM3, GPSM3, CALM2, CALM1, OR1L1, KAT5, TRIM16, ERN1, GPX4, CXCL16, VILL, GPX5, RAPGEF3, C3AR1, CX3CR1, GPX1, DNAH8,
SEH1L, SARS1, OSBPL8, FEM1A, CLEC4M, FAU, ST8SIA2, NBEA, FBXO17, FLT3, CARHSP1, TAB3, LCN9, ENDOG, LITAF, ATP6V0D2, DEFB123, SIK3, GCLM, GCLC, FOSL1, CCL20, CYB561A3, NR3C1, IFNG,
CPXM1, S100A9, PLA2G4A, ALPK1, SUSD6, PDE4A, FFAR4, CTSZ, TBX22, RELB, CD300LB, KLHL25, CCR3, GPNMB, IFIT1, PARP8, MAP2K3, CES1, MST1, TOLLIP, PLD2, DEFB114, POU2F2, CDC42, CD53,
ANTXR1, PRDX5, ODC1, RAB40C, IREB2, ZNF304, DUSP2, TNFRSF6B, SEBOX, SELP, STAT2, GPR68, CXCR1, CISH, SERPINA2, MARCHF3, CD33, CAMKV, SLC11A2, TBK1, CIDEB, RXFP1, CXCR2, TENT4A, TSC22D3,
ZSCAN10, IL23A, ALPG, NEU4, ALPL, ALPP, QPCTL, FER, SMAD5, GAB2, DOT1L, CD1B, SH3GL2, CXCL6, JDP2, ESR1, CLEC7A, CRP, GPR18, CD276, ANAPC16, PLSCR1, LGALS4, ARL6IP4, AP3D1,
GNLY, NFATC2, NLRP10, CD40LG, TFEC, NAT14, CAMK2B, BIRC3, NLRP7, ALG12, GRK2, MSMP, INS, PTK2B, MAPT, NOX3, NINJ1, GTPBP2, TAB1, RTKN, VEGFC, EIF3CL, CSK, FCGRT, PNPLA2,
ATG5, TP53, CARD8, GTPBP1, CAMP, GPR63, CD9, BIRC2, NLRP8, PDE1C, SLC15A3, PIAS3, PTPN2, SIRPA, KLF4, CYP27B1, APOB, TNFSF13B, VENTX, ANXA2, SLC6A6, KDM5D, CCT4, H2BC4, H2BC7,
CXCL11, MAP3K5, ARHGEF5, CBL, ADSL, CEP120, UPF1, PIK3CB, ISOC1, ITGA4, IL18, SLC37A2, DEF6, HIGD1A, GADD45B, RAB30, SFTPA1, VLDLR, CD44, FCGR2B, HDAC1, ITGB3, RHOU, RILP, CADM1,
LRPAP1, CCND1, IRF6, ANXA1, DVL2, FCER2, H2BC18, H2BC26, H2BC9, KDM8, H2BC5, DUSP1, SPON2, PSG6, PSTPIP1, KDM6B, H2BC1, CD1D, CAV1, HDAC11, HMGN2, FYRD1, SLC5A3, HOOK3, HERC4,
IL33, DNAJC7, MED4, PKMYT1, DDOST, MAP2K4, S100B, ACTG1, CSN1S1, SLAMF8, EIF4EBP1, ANTXR2, ABHD12, PRDX1, DDX39B, HAAO, CCL19, CIITA, IMMT, MIA2, HNRNPH2, ERLIN2, ATF3, OSTC, ZFAND5,
ZG16B, LGALS1, TNFRSF14, EIF5B, SPTA1, PSD3, TIMP2, RGS1, ATG9A, NAMPT, RC3H1, IL17A, CTSG, MAPK1, CACNA2D3, RETN, EIF3C, GBP5, CYTH1, RGS2, CNR2, CTRL, PTPN3, CCDC6, BMP2,
C1QTNF6, WWOX, MEST, AKR1B1, CDC42EP5, IRF7, P2RY6, MARCKSL1, GAPDH, FGL2, AZU1, CD34, SGSM3, LIPE, ACKR1, CCL21, TRAF1, DNTT, NPRL3, TXNRD1, BST2, HLA-E, CAMK2G, VIPR1, UPF2,
LOX, MZF1, MMP13, BMF, IFI16, ATF4, CDA, LAIR1, SCG2, CYBB, CD163, PTS, MAPK11, MMP10, CDK2, MBOAT2, PTHLH, NOTCH1, TOP3A, CCNG2, THY1, F2R, SPHK1, XBP1, HDC,
ARRB2, APOBEC3G, RGMA, XAF1, GPX2, KITLG, SNHG12, DYNC1I2, CCR7, CCNE2, SATB2, FCN1, APAF1, MT-ATP8, HECA, POU2F1, ERV3-1, TRAF4, VDAC2, KHSRP, GABARAP, GPR176, MX2, SLC5A5, FCN3,
CD1C, MMP14, WEE1, KLRC3, CD151, CBY3, S100A8, FCN2, IL4I1, FABP4, CNPY3, CCNT1, RACK1, DDR1, SFN, URI1, SVEP1, HLA-DPB1, MIR222, DAZAP2, CTSA, ST6GALNAC5, ACAT1, TNFSF9, MIR346,
FCER1A, MTDH, TAB2, RPL34, PSMB7, ASAP2, ACTB, RRN3, PCDH8, PTGDR, CXCL3, IMPDH2, TGM2, IRF5, IL17B, MKNK1, GSK3B, ADAM19, SLC17A9, CASP5, THPO, SDHB, APOBR, BCL2, LDB2,
CCT7, IL12RB1, DUT, SLPI, FES, BPI, NLRP9, TGFA, HSD17B4, DEFB126, H2AC7, H2AC14, H2AC12, H2AJ, TLR10, DHRS3, SLC30A1, PTPRC, ZFP36L1, MACROH2A2, CARD14, H2AC17, H2AB1, H2AZ2, BBC3,
H2AB2, RUNX2, H2AC11, DHX9, MYF6, DDX24, JMJD6, SPON1, FGF1, H2AC4, H2AC8, NFKBID, ZMPSTE24, SP110, RAB37, RAB33A, RPL26, STX2, RPL7P32, LAPTM5, EGF, LANCL2, PPCDC, UFM1, TNFAIP3,
STARD10, OSBPL3, HOXA6, GMFG, MYADM, CCL24, SLC30A7, CAMKK2, RAPGEF1, TAGAP, SIGIRR, NFKB1, RNF138, NELFE, MACROH2A1, ZSCAN1, RASSF6, NSG2, CCL23, ATIC, PABPC4, CCL1, IL17RC, NET1, CA8,
TRPM2, TSPAN3, STAT5B, SERPINE1, PIK3C3, DDX39A, ARRB1, GSR, IGHV3-30, NKRF, PDCD4, PCLAF, ABHD6, EDIL3, AKT3, TNFSF14, VPS25, PSMB6, ERAP1, AKT2, MBTPS1, PSMB10, GBP1, SELPLG, BGLAP,
KYNU, CXCR4, ARAP2, CHRM3, BTF3, CSPP1, CA7, UNC93B1, AKIP1, SLC17A5, LRG1, RARS2, MC3R, MBL2, SSR1, CFD, F11R, CRYZ, UCK2, NFKBIZ, ACTN4, ADGRL4, PDE4D, ESYT1, FADS1,
PSMA6, LPAL2, MIPEP, EFHD2, CDC25C, IFNAR2, ATF2, HAVCR2, GPLD1, HDAC8, GCHFR, KMO, CDK9, ENY2, RHOV, OBSL1, FDPS, BDH2, MMP21, TPH1, STAT5A, CCL11, GALM, SIK1, PDLIM2,
PRKDC, STAP2, CSNK2A1, F2, PLA2G5, ZNF202, PAPOLB, MAP4, MYC, UCP2, IL17C, APOC3, ARHGEF7, BBOX1, RAPGEF4, INPPL1, RNF17, LCN2, SORL1, MYOG, RAB12, BAD, STUB1, MRPL13, NCEH1,
SERPINB2, EPS15, ESAM, CES3, RPL27A, MRPL58, LMAN2, PGF, CNR1, SIRT2, CD69, MC5R, MARK3, ELP2, BCL2L11, WIPF3, SQSTM1, GC, GSTA3, GSTA4, GSTA2, COPE, PLTP, SMC6, CASP7,
DCP2, PFKFB3, ACTR2, APBB1IP, PTEN, OAS2, CXCL12, ZNF675, GSTA1, GPR84, MAVS, MAF1, CXCL13, EFEMP1, TYRO3, DUSP8
